# autism spectrum disorder

Organism: Homo sapiens
Source: Alliance of Genome Resources disease annotations
Evidence codes: IAGP association of genotype and phenotype; IEA electronic annotation; IEP expression pattern; IMP mutant phenotype

A pervasive developmental disorder that is a spectrum of psychological conditions. The disease has symptom widespread abnormalities of social interactions and communication, has symptom severely restricted interests and has symptom highly repetitive behavior.

Associated genes (226):
- ABCA3: implicated via orthology, IEA based on Abca3 (Dme)
- AGAP1 (ArfGAP with GTPase domain, ankyrin repeat and PH domain 1): implicated via orthology, IEA based on CenG1A (Dme)
- AGAP11: implicated via orthology, IEA based on CenG1A (Dme)
- AGAP2: implicated via orthology, IEA based on CenG1A (Dme)
- AGAP3: implicated via orthology, IEA based on CenG1A (Dme)
- AGAP4: implicated via orthology, IEA based on CenG1A (Dme)
- AGAP5: implicated via orthology, IEA based on CenG1A (Dme)
- AGAP6: implicated via orthology, IEA based on CenG1A (Dme)
- AGAP7P: implicated via orthology, IEA based on CenG1A (Dme)
- AGAP9: implicated via orthology, IEA based on CenG1A (Dme)
- AHI1: implicated, IAGP PMID:18782849
- ALDH1A1 (aldehyde dehydrogenase 1 family member A1): implicated via orthology, IEA based on alh-1 (Cel)
- ALDH1A2: implicated via orthology, IEA based on alh-1 (Cel)
- ALDH1B1: implicated via orthology, IEA based on alh-1 (Cel)
- ALDH2: implicated via orthology, IEA based on alh-1 (Cel)
- AP2A1: implicated via orthology, IEA based on ap2a1 (Dre)
- AP2S1: implicated via orthology, IEA based on ap2s1 (Dre)
- ARHGAP32: implicated via orthology, IEA based on Arhgap32 (Mmu)
- ARHGEF10: implicated via orthology, IEA based on Arhgef10 (Mmu)
- ARID1B: implicated via orthology, IEA based on Arid1b (Mmu)
- ARMCX5-GPRASP2: implicated via orthology, IEA based on Gprasp2 (Mmu)
- ARVCF: implicated via orthology, IEA based on p120ctn (Dme)
- ASH1L: implicated via orthology, IEA based on ash1 (Dme)
- AVPR1B: implicated, IAGP PMID:27920663
- BAIAP2: implicated, IAGP PMID:20888579
- BCKDK: implicated via orthology, IEA based on Bckdk (Mmu)
- BCL11A: implicated, IAGP PMID:25363760
- BDNF: implicated via orthology, IEA based on Bdnf (Rno) | marker, IEP PMID:21984201
- BORCS8-MEF2B: implicated via orthology, IEA based on mef-2 (Cel)
- BRINP1: implicated via orthology, IEA based on Brinp1 (Mmu)
- BRSK2: implicated via orthology, IEA based on brsk2b (Dre)
- CADM2: implicated, IAGP PMID:21996756
- CADPS2: implicated via orthology, IEA based on Cadps2 (Mmu)
- CAMK2A: implicated via orthology, IEA based on Camk2a (Mmu)
- CASK: implicated via orthology, IEA based on CASK (Dme), lin-2 (Cel)
- CFL1 (cofilin 1): implicated via orthology, IEA based on tsr (Dme)
- CFL2: implicated via orthology, IEA based on tsr (Dme)
- CHD1: implicated via orthology, IEA based on Chd1 (Dme)
- CHD2: implicated via orthology, IEA based on Chd1 (Dme)
- CHD6: implicated via orthology, IEA based on kis (Dme)
- CHD7: implicated via orthology, IEA based on kis (Dme)
- CHD8: implicated via orthology, IEA based on Chd8 (Mmu), kis (Dme)
- CHD9: implicated via orthology, IEA based on kis (Dme)
- CHRNB2: implicated via orthology, IEA based on Chrnb2 (Mmu)
- CNTNAP1: implicated via orthology, IEA based on Nrx-IV (Dme)
- CNTNAP2: implicated, IAGP PMID:18179895 | implicated via orthology, IEA based on Cntnap2 (Mmu), Cntnap2 (Rno), Nrx-IV (Dme)
- CNTNAP3: implicated via orthology, IEA based on Nrx-IV (Dme)
- CNTNAP3B (contactin associated protein family member 3B): implicated via orthology, IEA based on Nrx-IV (Dme)
- CNTNAP4: implicated via orthology, IEA based on Nrx-IV (Dme)
- CNTNAP5: implicated via orthology, IEA based on Nrx-IV (Dme)
- COMT: implicated, IAGP PMID:25325218
- CREB1: implicated via orthology, IEA based on Creb1 (Rno)
- CREBBP (CREB binding lysine acetyltransferase): implicated via orthology, IEA based on Crebbp (Mmu)
- CSDE1: implicated via orthology, IEA based on Unr (Dme)
- CTNNB1: implicated via orthology, IEA based on Ctnnb1 (Mmu)
- CTNND1: implicated via orthology, IEA based on p120ctn (Dme)
- CTNND2: implicated via orthology, IEA based on p120ctn (Dme)
- CUL3: implicated via orthology, IEA based on Cul3 (Dme)
- CYFIP1: implicated, IAGP PMID:24442360 | marker, IEP PMID:20029941
- DENR: implicated via orthology, IEA based on TMA22 (Sce)
- DGCR8: implicated via orthology, IEA based on pasha (Dme)
- DLG1: implicated via orthology, IEA based on dlg1 (Dme)
- DLG2: implicated via orthology, IEA based on dlg1 (Dme)
- DLG3 (discs large MAGUK scaffold protein 3): implicated via orthology, IEA based on dlg1 (Dme)
- DLG4: implicated via orthology, IEA based on Dlg4 (Mmu), dlg1 (Dme)
- DLGAP4: implicated via orthology, IEA based on Dlgap4 (Mmu)
- DNM1: implicated via orthology, IEA based on shi (Dme)
- DNM2: implicated via orthology, IEA based on shi (Dme)
- DNM3: implicated via orthology, IEA based on shi (Dme)
- DSCAM: implicated via orthology, IEA based on Dscam1 (Dme)
- DSCAML1: implicated via orthology, IEA based on Dscam1 (Dme)
- DSTN: implicated via orthology, IEA based on tsr (Dme)
- DYRK1A: implicated via orthology, IEA based on dyrk1aa (Dre) | implicated, IAGP PMID:25707398
- EFR3A: implicated via orthology, IEA based on EFR3 (Sce)
- EIF4B: marker, IEP PMID:25627160
- EIF4E: implicated via orthology, IEA based on CDC33 (Sce), Eif4e (Mmu)
- EIF4E1B: implicated via orthology, IEA based on CDC33 (Sce)
- EIF4E2: implicated via orthology, IEA based on CDC33 (Sce)
- EIF4EBP2: implicated via orthology, IEA based on Eif4ebp2 (Mmu)
- ELP2: implicated via orthology, IEA based on Elp2 (Mmu)
- EN2: implicated via orthology, IEA based on En2 (Mmu)
- EXT1: implicated via orthology, IEA based on Ext1 (Mmu)
- FMR1: implicated via orthology, IEA based on Fmr1 (Dme), Fmr1 (Mmu), Fmr1 (Rno), fmr1 (Dre)
- FOXP2: implicated, IAGP PMID:24356376
- FRMD5: implicated via orthology, IEA based on Frmd5 (Mmu)
- FXR1: implicated via orthology, IEA based on Fmr1 (Dme)
- FXR2: implicated via orthology, IEA based on Fmr1 (Dme)
- GABRB3: implicated via orthology, IEA based on Gabrb3 (Mmu)
- GAD1: marker via orthology, IEA based on Gad1 (Rno)
- GAD2 (glutamate decarboxylase 2): marker via orthology, IEA based on Gad2 (Rno)
- GPRASP2: implicated via orthology, IEA based on Gprasp2 (Mmu)
- GRIN1: implicated via orthology, IEA based on Grin1 (Mmu)
- GSTM1: implicated via orthology, IEA based on Gstm1 (Mmu)
- GSTM5: implicated via orthology, IEA based on Gstm1 (Mmu)
- HTR2A: implicated via orthology, IEA based on 5-HT2B (Dme)
- HTR2B: implicated via orthology, IEA based on 5-HT2B (Dme)
- HTR2C: implicated via orthology, IEA based on 5-HT2B (Dme)
- IHH: marker, IEP PMID:26691363
- ITGA4: implicated, IAGP PMID:19259978
- ITPR3: implicated via orthology, IEA based on Itpr3 (Mmu)
- JAKMIP1: implicated via orthology, IEA based on Jakmip1 (Mmu)
- KATNAL2: implicated via orthology, IEA based on katnal2 (Dre)
- KDM5A: implicated via orthology, IEA based on Kdm5 (Dme)
- KDM5B (lysine demethylase 5B): implicated via orthology, IEA based on Kdm5 (Dme)
- KDM5C: implicated via orthology, IEA based on Kdm5 (Dme)
- KDM5D: implicated via orthology, IEA based on Kdm5 (Dme)
- KMT5B: implicated via orthology, IEA based on Hmt4-20 (Dme)
- KMT5C: implicated via orthology, IEA based on Hmt4-20 (Dme)
- LAMC1: implicated via orthology, IEA based on LanB2 (Dme)
- LAMC2 (laminin subunit gamma 2): implicated via orthology, IEA based on LanB2 (Dme)
- LAMC3: implicated via orthology, IEA based on LanB2 (Dme)
- LRBA: implicated via orthology, IEA based on rg (Dme), sel-2 (Cel)
- LRFN2: implicated via orthology, IEA based on Lrfn2 (Mmu)
- MAOA: implicated, IAGP PMID:24356376
- MAPK1: implicated via orthology, IEA based on Mapk1 (Mmu)
- MBD5: implicated, IAGP PMID:23632792; IAGP PMID:23055267
- MBD6: implicated, IAGP PMID:23055267
- MEF2A: implicated via orthology, IEA based on mef-2 (Cel)
- MEF2B: implicated via orthology, IEA based on mef-2 (Cel)
- MEF2C: implicated via orthology, IEA based on mef-2 (Cel)
- MEF2D: implicated via orthology, IEA based on mef-2 (Cel)
- MET: implicated via orthology, IEA based on Met (Mmu)
- MMP9: implicated, IMP PMID:25466251
- MOCOS: implicated via orthology, IEA based on mocs-1 (Cel)
- MPP1: implicated via orthology, IEA based on CASK (Dme), lin-2 (Cel)
- MT-ND6: implicated via orthology, IEA based on mt-Nd6 (Mmu)
- NAA15: implicated via orthology, IEA based on NAT1 (Sce)
- NAA16: implicated via orthology, IEA based on NAT1 (Sce)
- NBEA: implicated via orthology, IEA based on Nbea (Mmu), rg (Dme), sel-2 (Cel)
- NDST1: implicated via orthology, IEA based on sfl (Dme)
- NDST2 (N-deacetylase and N-sulfotransferase 2): implicated via orthology, IEA based on sfl (Dme)
- NDST3 (N-deacetylase and N-sulfotransferase 3): implicated via orthology, IEA based on sfl (Dme)
- NDST4: implicated via orthology, IEA based on sfl (Dme)
- NECAB2: implicated via orthology, IEA based on necab2 (Dre)
- NEXMIF: implicated via orthology, IEA based on Nexmif (Mmu)
- NLGN1 (neuroligin 1): implicated via orthology, IEA based on Nlg1 (Dme), Nlg2 (Dme), Nlg3 (Dme), Nlg4 (Dme), Nlgn1 (Mmu),
- NLGN2: implicated via orthology, IEA based on Nlg1 (Dme), Nlg2 (Dme), Nlg3 (Dme), Nlg4 (Dme), nlg-1 (Cel)
- NLGN3: implicated via orthology, IEA based on Nlg1 (Dme), Nlg2 (Dme), Nlg3 (Dme), Nlg4 (Dme), Nlgn3 (Mmu),
- NLGN4X: implicated via orthology, IEA based on Nlg1 (Dme), Nlg2 (Dme), Nlg3 (Dme), Nlg4 (Dme), Nlgn4l (Mmu)
- NLGN4Y: implicated via orthology, IEA based on Nlg1 (Dme), Nlg2 (Dme), Nlg3 (Dme), Nlg4 (Dme), Nlgn4l (Mmu)
- NR3C2: implicated via orthology, IEA based on nr3c2 (Dre)
- NRCAM: implicated via orthology, IEA based on Nrcam (Mmu)
- NRP2: implicated via orthology, IEA based on Nrp2 (Mmu)
- NRXN1: implicated via orthology, IEA based on Nrx-1 (Dme), Nrxn1 (Mmu), Nrxn1 (Rno), nrx-1 (Cel)
- NRXN2 (neurexin 2): implicated via orthology, IEA based on Nrx-1 (Dme), Nrxn2 (Mmu), nrx-1 (Cel)
- NRXN3: implicated via orthology, IEA based on Nrx-1 (Dme), nrx-1 (Cel)
- NSF: implicated via orthology, IEA based on Nsf (Mmu)
- OPRL1: marker, IEP PMID:30519864
- OPRM1: implicated via orthology, IEA based on Oprm1 (Mmu) | marker, IEP PMID:30519864
- PAK1: implicated via orthology, IEA based on Pak (Dme)
- PAK2: implicated via orthology, IEA based on Pak (Dme), Pak2 (Mmu)
- PAK3: implicated via orthology, IEA based on Pak (Dme)
- PDGFRB: implicated via orthology, IEA based on Pdgfrb (Mmu)
- PDPK1: implicated via orthology, IEA based on Pdk1 (Dme)
- PDPK2P: implicated via orthology, IEA based on Pdk1 (Dme)
- PIANP: implicated via orthology, IEA based on Pianp (Mmu)
- PKP1: implicated via orthology, IEA based on p120ctn (Dme)
- PKP2 (plakophilin 2): implicated via orthology, IEA based on p120ctn (Dme)
- PKP3: implicated via orthology, IEA based on p120ctn (Dme)
- PKP4: implicated via orthology, IEA based on p120ctn (Dme)
- POGZ: implicated via orthology, IEA based on Pogz (Mmu), row (Dme)
- PREX1 (phosphatidylinositol-3,4,5-trisphosphate dependent Rac exchange factor 1): implicated via orthology, IEA based on Prex1 (Mmu)
- PRICKLE1: implicated via orthology, IEA based on Prickle1 (Mmu)
- PTEN: implicated via orthology, IEA based on Pten (Mmu)
- RIMS1: implicated via orthology, IEA based on Rim (Dme)
- RIMS2: implicated via orthology, IEA based on Rim (Dme)
- RIMS3: implicated via orthology, IEA based on Rim (Dme)
- RIMS4: implicated via orthology, IEA based on Rim (Dme)
- SCAMP1: implicated via orthology, IEA based on Scamp (Dme)
- SCAMP2: implicated via orthology, IEA based on Scamp (Dme)
- SCAMP3: implicated via orthology, IEA based on Scamp (Dme)
- SCAMP4: implicated via orthology, IEA based on Scamp (Dme)
- SCAMP5: implicated via orthology, IEA based on Scamp (Dme)
- SCGN: implicated via orthology, IEA based on scgn (Dre)
- SCN1A: implicated via orthology, IEA based on Scn1a (Mmu)
- SCN2A: implicated via orthology, IEA based on Scn2a (Mmu)
- SEPTIN1: implicated via orthology, IEA based on Septin4 (Dme)
- SEPTIN4: implicated via orthology, IEA based on Septin4 (Dme)
- SEPTIN5: implicated via orthology, IEA based on Septin4 (Dme)
- SH3RF2: implicated via orthology, IEA based on Sh3rf2 (Mmu)
- SHANK1: implicated via orthology, IEA based on shn-1 (Cel)
- SHANK2: implicated via orthology, IEA based on Shank2 (Mmu), Shank2 (Rno), shn-1 (Cel)
- SHANK3: implicated via orthology, IEA based on Shank3 (Mmu), shank3b (Dre), shn-1 (Cel)
- SHH: marker, IEP PMID:26691363; IEP PMID:21984201
- SLC25A12: marker, IEP PMID:18180767
- SLC6A2: implicated via orthology, IEA based on DAT (Dme)
- SLC6A3: implicated via orthology, IEA based on DAT (Dme)
- SLC6A4 (solute carrier family 6 member 4): implicated via orthology, IEA based on Slc6a4 (Mmu)
- SLC7A5: implicated via orthology, IEA based on Slc7a5 (Mmu), slc7a5 (Dre)
- SLC9A6: implicated via orthology, IEA based on Nhe3 (Dme)
- SLC9A7: implicated via orthology, IEA based on Nhe3 (Dme)
- SLC9A9: implicated via orthology, IEA based on Nhe3 (Dme), Slc9a9 (Mmu)
- SPTA1 (spectrin alpha, erythrocytic 1): implicated via orthology, IEA based on α-Spec (Dme)
- SPTAN1 (spectrin alpha, non-erythrocytic 1): implicated via orthology, IEA based on α-Spec (Dme)
- SRSF11: marker, IEP PMID:24007566
- SSBP2: implicated via orthology, IEA based on Ssdp (Dme)
- SSBP3: implicated via orthology, IEA based on Ssdp (Dme)
- SSBP4: implicated via orthology, IEA based on Ssdp (Dme)
- SYN1: implicated via orthology, IEA based on Syn1 (Mmu)
- SYN2: implicated via orthology, IEA based on Syn2 (Mmu)
- SYN3: implicated via orthology, IEA based on Syn3 (Mmu)
- SYNGAP1: implicated via orthology, IEA based on syngap1b (Dre)
- TAFA3: implicated via orthology, IEA based on Tafa3 (Mmu)
- TAOK1: implicated via orthology, IEA based on Tao (Dme)
- TAOK2: implicated via orthology, IEA based on Tao (Dme)
- TAOK3: implicated via orthology, IEA based on Tao (Dme)
- TBR1: implicated via orthology, IEA based on Tbr1 (Mmu)
- TBX1: implicated via orthology, IEA based on Tbx1 (Mmu), org-1 (Dme)
- TBX10 (T-box transcription factor 10): implicated via orthology, IEA based on org-1 (Dme)
- TCF20: implicated via orthology, IEA based on Tcf20 (Mmu)
- TMPRSS9: implicated via orthology, IEA based on Tmprss9 (Mmu)
- TPH1: implicated via orthology, IEA based on Trhn (Dme)
- TPH2: implicated via orthology, IEA based on Trhn (Dme)
- TRPC1: implicated via orthology, IEA based on Trpγ (Dme)
- TRPC4: implicated via orthology, IEA based on Trpγ (Dme)
- TRPC5: implicated via orthology, IEA based on Trpγ (Dme)
- TSC1: implicated via orthology, IEA based on Tsc1 (Mmu)
- TSC2 (TSC complex subunit 2): implicated via orthology, IEA based on Tsc2 (Mmu), Tsc2 (Rno)
- TSHZ3 (teashirt zinc finger homeobox 3): implicated via orthology, IEA based on Tshz3 (Mmu)
- UBE3A: implicated via orthology, IEA based on Ube3a (Dme)
- VDR: implicated, IAGP PMID:26073892; IAGP PMID:27155524
- VRK3: implicated via orthology, IEA based on Vrk3 (Mmu)
- WDFY3: implicated via orthology, IEA based on Wdfy3 (Mmu), bchs (Dme)
- WDFY4: implicated via orthology, IEA based on bchs (Dme)
- WDR75: implicated via orthology, IEA based on NAN1 (Sce)
- ZNF280D: implicated via orthology, IEA based on row (Dme)

Shown not to apply (2):
- HOXA1 (homeobox A1)
- SLC25A12 : not implicated, IAGP PMID:17151801

Further genes annotated to more specific terms (83):
ADSL, ALDOA, ALDOB, ALDOC, ANK2, ASPH, ATXN2, ATXN2L, C4B, CACNA1C, CACNA1D, CACNA1F, CACNA1S, CAPRIN1, CCL2, CDIPT, CORO1A, CORO1B, CORO1C, CORO6, DAB1, DISC1, DOC2A, DOC2B, FOXP1,
GABRA2, GABRA4, GABRA5, GABRB1, GABRB2, GABRR2, GLO1, GRM8, GRN, HLA-DRB1, HOXA1, HRAS, HSPD1, IL6, JARID2, KCNQ3, KCTD10, KCTD13, KDM4C, KIF3B, KIF3C, KMT2E, LAMB1, MAPK3, MECP2,
MTR, NF1, NOVA2, NTRK2, PAGR1, PAX6, PECAM1, PIK3CG, PPP4C, PTCHD1, RAPGEF4, RELN, RPH3A, RPH3AL, RPL10, RPL10L, RPP25, SETDB1, TANC1, TANC2, TBX6, TLCD3A, TLCD3B, TMLHE, TNF,
TNFAIP1, TUFM, VAMP2, VLDLR, YPEL1, YPEL2, YPEL3, YPEL4

Identifier: DOID:0060041
Synonyms: ASD; Autism Spectrum Disorders
Parent terms: is a pervasive developmental disorder
Child terms with annotated genes: Asperger syndrome (2); intellectual developmental disorder with autistic features and language delay, with or without seizures (2); autistic disorder (101)
